LPAR1
Homo sapiens, Harmonizome dataset Pathway Commons Protein-Protein Interactions

lysophosphatidic acid receptor 1. The integral membrane protein encoded by this gene is a lysophosphatidic acid (LPA) receptor from a group known as EDG receptors. These receptors are members of the G protein-coupled receptor superfamily. Utilized by LPA for cell signaling, EDG receptors mediate diverse biologic functions, including proliferation, platelet aggregation, smooth muscle contraction, inhibition of neuroblastoma cell differentiation, chemotaxis, and tumor cell invasion. Two transcript variants encoding the same protein have been identified for this gene [provided by RefSeq, Jul 2008] (NCBI Entrez Gene Database, 1902)

Link: http://www.ncbi.nlm.nih.gov/gene/1902
Set type: interacting protein
Association: protein-protein associations from low-throughput or high-throughput protein-protein interaction data
Measurement: association by data aggregation

Genes (27):
- ARHGEF11 (Rho guanine nucleotide exchange factor 11)
- ARHGEF12 (Rho guanine nucleotide exchange factor 12)
- CASP3 (caspase 3)
- EGFR (epidermal growth factor receptor)
- FOS (Fos proto-oncogene, AP-1 transcription factor subunit)
- GAB1 (GRB2 associated binding protein 1)
- GNA12 (G protein subunit alpha 12)
- GNA13 (G protein subunit alpha 13)
- GNAI1 (G protein subunit alpha i1)
- GNAI2 (G protein subunit alpha i2)
- GNAI3 (G protein subunit alpha i3)
- GNAO1 (G protein subunit alpha o1)
- GNAZ (G protein subunit alpha z)
- GNB1 (G protein subunit beta 1)
- GNG2 (G protein subunit gamma 2)
- JUN (Jun proto-oncogene, AP-1 transcription factor subunit)
- KRAS (KRas proto-oncogene, GTPase)
- LYN (LYN proto-oncogene, Src family tyrosine kinase)
- NFKB1 (nuclear factor kappa B subunit 1)
- NFKBIA (NFKB inhibitor alpha)
- NHERF2 (NHERF family PDZ scaffold protein 2)
- PIK3CB (phosphatidylinositol-4,5-bisphosphate 3-kinase catalytic subunit beta)
- PIK3R1 (phosphoinositide-3-kinase regulatory subunit 1)
- PLD2 (phospholipase D2)
- PTK2 (protein tyrosine kinase 2)
- PTK2B (protein tyrosine kinase 2 beta)
- RELA (RELA proto-oncogene, NF-kB subunit)
